GO term: pulmonary valve development
Species: Homo sapiens
Database: Gene Ontology annotations
Description: The progression of the pulmonary valve over time, from its formation to the mature structure.
Identifier: GO:0003177
Parent terms: is a semi-lunar valve development
Child terms with annotated genes: pulmonary valve morphogenesis (20)
Aspect: biological process
Evidence codes: IEA electronic annotation; ISS sequence or structural similarity

Genes annotated directly: involved in, ISS; IEA (4):
- BMPR2 (bone morphogenetic protein receptor type 2)
- RBPJ (recombination signal binding protein for immunoglobulin kappa J region)
- TNFRSF1A (TNF receptor superfamily member 1A)
- TNFRSF1B (TNF receptor superfamily member 1B)

Further genes annotated to more specific terms (20):
- ADAMTS19 (ADAM metallopeptidase with thrombospondin type 1 motif 19)
- ADAMTS5 (ADAM metallopeptidase with thrombospondin type 1 motif 5)
- BMP4 (bone morphogenetic protein 4)
- GJA5 (gap junction protein alpha 5)
- HEY1 (hes related family bHLH transcription factor with YRPW motif 1)
- HEY2 (hes related family bHLH transcription factor with YRPW motif 2)
- HEYL (hes related family bHLH transcription factor with YRPW motif like)
- JAG1 (jagged canonical Notch ligand 1)
- NFATC1 (nuclear factor of activated T cells 1)
- NOS3 (nitric oxide synthase 3)
- NOTCH1 (notch receptor 1)
- NOTCH2 (notch receptor 2)
- ROBO1 (roundabout guidance receptor 1)
- ROBO2 (roundabout guidance receptor 2)
- SLIT2 (slit guidance ligand 2)
- SMAD2 (SMAD family member 2)
- SMAD6 (SMAD family member 6)
- STRA6 (signaling receptor and transporter of retinol STRA6)
- TBX20 (T-box transcription factor 20)
- TGFB2 (transforming growth factor beta 2)
